Organism: Bos taurus
Source: Gene Ontology annotations
Aspect: biological process
Evidence codes: IBA biological aspect of ancestor; IEA electronic annotation; ISS sequence or structural similarity

Genes annotated directly (5):
- PLSCR2 (phospholipid scramblase 1): involved in, IEA; ISS
- PLSCR5 (phospholipid scramblase family member 5): involved in, IEA; IBA
- SERINC2 (serine incorporator 2): involved in, ISS
- PLSCR1 (phospholipid scramblase 1): involved in, IEA; IBA
- SERINC3 (serine incorporator 3): involved in, ISS

Genes annotated directly: involved in, IEA (10):
- ANO3 (anoctamin 3)
- ANO4 (anoctamin 4)
- ATG9A (autophagy related 9A)
- ATG9B (autophagy related 9B)
- CLPTM1L (CLPTM1 like)
- PLSCR3 (phospholipid scramblase 3)
- PLSCR4 (phospholipid scramblase 4)
- TMEM63B (transmembrane protein 63B)
- VDAC2 (voltage dependent anion channel 2)
- VMP1 (vacuole membrane protein 1)

Further genes annotated to more specific terms (5):
- TRPC5 (transient receptor potential cation channel subfamily C member 5)
- XKR6 (XK related 6)
- XKR8 (XK related 8)
- XKR7 (XK related 7)
- XKR4 (XK related 4)

GO term: plasma membrane phospholipid scrambling
The movement of a population of phospholipid molecules from one leaflet of the plasma membrane bilayer to the opposite leaflet, resulting in loss of lipid asymmetry and surface exposure of phosphatidylserine (PS) and phosphatidylethanolamine (PE).
Identifier: GO:0017121
Synonyms: PL scrambling
Parent terms: is a plasma membrane organization; is a phospholipid translocation
Child terms with annotated genes: calcium activated phospholipid scrambling (1); phosphatidylserine exposure on apoptotic cell surface (6)
